Gene list: TEX14 human kinase ARCHS4 coexpression
Species: Homo sapiens
Database: Enrichr library ARCHS4 Kinases Coexp
Set type: genes whose expression correlates most with the named gene across public RNA-seq samples
Resource: http://amp.pharm.mssm.edu/archs4

Genes (299):
AC004813.1, AC008072.1, AC018638.1, AC130709.1, ACSBG2, ACTL7A, ACTRT2, ADAD1, ADAM32, ADAMTSL3, AKAP3, AKAP4, AKNAD1, AKR1B15, AL023806.1, AL590762.7, ALMS1, ANHX, ANKEF1, ANKRD26P1, AP002962.1, APOL4, ARHGAP28, ASZ1, AXDND1,
B4GALNT2, BOD1L2, BPIFA3, C10orf62, C16orf78, C16orf82, C18orf63, C20orf141, C20orf173, C2orf78, C3orf22, C5orf47, CABS1, CABYR, CALR3, CAPZA3, CBY2, CCDC122, CCDC125, CCDC144A, CCDC169, CCDC179, CCDC185, CCDC188, CCDC196,
CCDC200, CCDC54, CCDC62, CCDC63, CECR7, CFAP69, CH507-42P11.2, CHD2, CLK2P1, CLN5, COX8C, CPAP, CRISP2, CST13P, CTA-246H3.8, CTAGE1, CTB-134H23.2, CTD-2008P7.6, CYB5R4, CYP46A1, DAZL, DCAF4L1, DDX4, DDX43, DMRT1,
DMRTB1, DMRTC2, DNAJB8, DRICH1, DUSP21, DYNAP, EFCAB12, EFCAB6, EPPIN, ERVW-1, FAM153A, FAM153B, FAM186A, FAM187B, FAM228B, FAM241A, FBXO15, FBXO39, FKBP6, FNDC8, FOXD4L5, FRK, FSCB, GADL1, GARIN1B,
GARIN2, GARIN3, GARIN4, GARIN5B, GARIN6, GH1, GIGYF2, GOLGA6A, GOLGA6B, GOLGA6C, GOLGA6D, GOLGA8F, GOLGA8G, GOLGA8K, GOLGA8T, GTF2IP12, GTF2IP20, GTSF1L, H1-6, H1-7, H1-9P, H2AC1, HDGFL1, HELB, HERC5,
HOMER2P1, HOXC12, HSF5, HSPA1L, IGFL4, INTU, IQCF4P, KIAA1328, KIF2B, KLHL10, KYNU, LELP1, LINC01347, LOXHD1, LPIN1, LRTM3, LUZP4, MAEL, MARCHF10, MEIOC, MORC1, MROH2B, MROH5, MS4A14, MTCO3P22,
MTRFR, MYH7B, NOPCHAP1, NPIPB6, NSUN4, NT5DC4, NXNL2, ODF1, OR2H1, OR7E104P, OTOA, PGK2, PHF7, PIWIL1, PIWIL2, PKD1L1, PLCZ1, PNLDC1, POLR1HASP, POTEC, PPP1R2C, PRM1, PRM2, PRR30, PRSS58,
RAD17P1, RAD21L1, RASEF, RBM46, RGPD3, RGS22, RNF133, RNF148, RNF151, RNF17, ROCK1P1, RP11-1023L17.2, RP11-104H15.12, RP11-114H24.2, RP11-124L9.2, RP11-1379J22.7, RP11-160C18.2, RP11-244K5.6, RP11-24M17.5, RP11-266L9.3, RP11-294C11.11, RP11-307A17.2, RP11-368J21.3, RP11-384K6.6, RP11-483E23.2,
RP11-486O13.5, RP11-526D8.7, RP11-527L4.9, RP11-528A10.1, RP11-545J16.1, RP11-566K19.5, RP11-574M7.1, RP11-632K20.6, RP11-726G1.1, RP11-727F15.14, RP11-73M18.11, RP11-749H20.3, RP11-798K23.3, RP11-98J23.1, RP13-254B10.1, RP5-860F19.8, SAXO1, SEPTIN4, SLC25A31, SLC30A3, SMC1B, SMCP, SMIM21, SOX30, SPACA4,
SPANXD, SPANXN1, SPANXN2, SPANXN5, SPATA22, SPATA3, SPATA31A1, SPATA31C1, SPATA31C2, SPATA31D1, SPATA31D3, SPATA31D4, SPATA31D5P, SPATA31E1, SPATA31F1, SPATA31F2P, SPATA6L, SPEM1, SPEM2, SPPL2C, SPZ1, SRRM5, SSUH2, TBATA, TBC1D1,
TBC1D26, TBC1D28, TBC1D29P, TBC1D3B, TBC1D3F, TBC1D3G, TBC1D3P1, TBC1D3P5, TCP11, TDRD15, TDRD5, TEKT5, TEX35, TEX38, TEX44, TEX55, TIGD1, TMCO5A, TMCO5B, TMEM191C, TMEM31, TNP1, TNP2, TOPAZ1, TPD52L3,
TPH2, TPPP2, TPTE, TRAPPC3L, TRIM42, TRMT5, TSPAN16, TSPYL6, TSSK1B, TTC34, TTLL8, TUBA3D, TXNDC2, U51561.1, UBE2U, UBQLN3, USP6, VN1R32P, WDR87, ZC3H11D, ZNF471, ZNF541, ZNF670-ZNF695, ZNF705G
